Organism: Mus musculus
Source: Rat Genome Database disease ontology annotations
Evidence codes: IAGP association of genotype and phenotype; ISO sequence orthology

Genes annotated directly (3):
- Abcb6 (ATP-binding cassette, sub-family B member 6): ISO from ClinVar PMID:25741868
- Hfe (homeostatic iron regulator): ISO from ClinVar PMID:10381492; ISO from ClinVar PMID:11875012
- Ppox (protoporphyrinogen oxidase): IAGP from MouseDO; ISO from CTD; ISO from OMIM; 1 more

Disease: variegate porphyria
An autosomal dominant porphyria that is due to a deficiency of protoporphyrinogen oxidase (EC 1.3.3.4) in the LIVER, the seventh enzyme in the 8-enzyme biosynthetic pathway of HEME. Clinical features include both neurological symptoms and cutaneous lesions. Patients excrete increased levels of porphyrin precursors, COPROPORPHYRINS and protoporphyrinogen.
Identifier: DOID:4346
Synonyms: homozygous variegate porphyria; porphyria, South African type; porphyria variegata; PPOX deficiency; PPOX-related condition; protocoproporphyria
Parent terms: is a acute porphyria; is a Hepatic Porphyrias
Child terms with annotated genes: Variegate Porphyria, Childhood-Onset (1)
